G protein-coupled receptor activity
Xenopus tropicalis, Gene Ontology annotations

Combining with an extracellular signal and transmitting the signal across the membrane by activating an associated G-protein; promotes the exchange of GDP for GTP on the alpha subunit of a heterotrimeric G-protein complex.

Identifier: GO:0004930
Synonyms: G protein coupled receptor activity; G protein linked receptor activity; G-protein coupled receptor activity; G-protein linked receptor activity; GPCR activity; ligand-dependent GPCR activity
Parent terms: is a transmembrane signaling receptor activity
Child terms with annotated genes: G protein-coupled adenosine receptor activity (8); growth hormone secretagogue receptor activity (1); G protein-coupled chemoattractant receptor activity (25); cannabinoid receptor activity (2); icosanoid receptor activity (11); luteinizing hormone receptor activity (1); G protein-coupled GABA receptor activity (3); gonadotropin-releasing hormone receptor activity (3); G protein-coupled opioid receptor activity (6); parathyroid hormone receptor activity (3); platelet activating factor receptor activity (1); thyroid-stimulating hormone receptor activity (1); thyrotropin-releasing hormone receptor activity (3); vasoactive intestinal polypeptide receptor activity (5); G protein-coupled photoreceptor activity (26); G protein-coupled amine receptor activity (57); melatonin receptor activity (4); G protein-coupled peptide receptor activity (118); secretin receptor activity (1); corticotrophin-releasing factor receptor activity (1); pheromone receptor activity (9); gastric inhibitory peptide receptor activity (2); melanin-concentrating hormone receptor activity (2); prosaposin receptor activity (1); G protein-coupled bile acid receptor activity (1); G protein-coupled purinergic nucleotide receptor activity (14); bioactive lipid receptor activity (13); G protein-coupled pyrimidinergic nucleotide receptor activity (4); G protein-coupled glutamate receptor activity (7); G protein-coupled neurotransmitter receptor activity (10); G protein-coupled receptor activity involved in regulation of postsynaptic membrane potential (2)
Aspect: molecular function
Evidence codes: IBA biological aspect of ancestor; IDA direct assay; IEA electronic annotation; ISS sequence or structural similarity

Genes annotated directly (3):
- slc39a9 (solute carrier family 39 member 9): enables, ISS
- gpr4 (G protein-coupled receptor 4): enables, IDA (part of adenylate cyclase-activating G protein-coupled receptor signaling pathway; part of cellular response to acidic pH) PMID:39753131; IEA
- gpr161 (G protein-coupled receptor 161): enables, IEA; ISS; IBA

Genes annotated directly: enables, IEA (887):
ackr4, adcyap1r1, adgra1, adgra2, adgra3, adgrb2, adgre1.2, adgrf5, adgrg6, adora1, adora2a, adora2b, adora3, adora3.2, adora3.3, adra1a, adra1b, adra1d, adra2a, adra2b, adra2c, adrb1, adrb2, agtr1, agtr2,
ancv1r, aplnr, avpr1a, avpr1b, avpr2, avpr2c, bdkrb2, brs3, calcr, calcrl, cckar, cckbr, ccr10, ccr2, ccr3, ccr6, ccr7, ccr8, ccr9, celsr1, celsr2, celsr3, chrm1, chrm2, chrm3,
chrm4, chrm5, cnr2, crhr1, crhr1.2, cxcr2, cxcr3, cxcr3.2, cxcr4, cxcr5, cxcr6, cysltr1, ednra, ednrb, ednrb2, f2r, ffar2l, fpr3, fshr, gabbr1, gabbr2, gcgr, ghsr, gipr, glp1r,
glp2r, gnrhr, gnrhr2, gnrhr2/nmi, gpbar1, gpr12l, gpr132, gpr139, gpr142, gpr143, gpr143l, gpr148, gpr153, gpr156, gpr158, gpr162, gpr171, gpr173, gpr179, GPR205A, gpr21, gpr25, gpr34, gpr37, gpr37l1,
gpr4l, gpr52, gpr6, gpr65, gpr68, gpr75, gpr82, gpr83, gpr83.2, gpr84, gpr87, gpr88, gprc5a, gprc5b, gprc5cl1, gprc5cl2, grm1, grm2, grm3, grm4, grm5, grm7, grm8, grm8l, grpr,
hrh1, hrh2, hrh4.d1, hrh4.e1, hrh4.f1, hrh4.f2, hrh4.f5, hrh4.f6, hrh4.f7, hrh4.g1, hrh4.g3, htr1e, htr1f, htr2a, htr2b, htr2c, htr6, htr7, htr7l, kiss1r, kissr1b, kissr2, lhcgr, LOC100485112, LOC100485135,
LOC100485245, LOC100485409, LOC100485431, LOC100485882, LOC100486257, LOC100487239, LOC100487949, LOC100488194, LOC100488258, LOC100488505, LOC100488660, LOC100488911, LOC100488958, LOC100489149, LOC100489421, LOC100489510, LOC100489578, LOC100489755, LOC100489852, LOC100489992, LOC100490217, LOC100490494, LOC100490841, LOC100491170, LOC100491345,
LOC100491436, LOC100491504, LOC100491715, LOC100491716, LOC100491797, LOC100491833, LOC100491885, LOC100491961, LOC100492238, LOC100492564, LOC100492996, LOC100493378, LOC100493940, LOC100494352, LOC100494404, LOC100494476, LOC100494508, LOC100494566, LOC100494870, LOC100495033, LOC100495325, LOC100495404, LOC100495609, LOC100495677, LOC100495989,
LOC100496115, LOC100496130, LOC100496596, LOC100497060, LOC100497780, LOC100497949, LOC100498032, LOC100498228, LOC101730588, LOC101731190, LOC101731479, LOC101732071, LOC101732106, LOC101732303, LOC101732719, LOC101733632, LOC101733637, LOC101733812, LOC101733973, LOC101734033, LOC105945323, LOC105945343, LOC105945350, LOC105945591, LOC105945888,
LOC105946290, LOC105946403, LOC105946479, LOC108644785, LOC108645134, LOC108645658, LOC108645662, LOC108646254, LOC108646258, LOC108646259, LOC108648060, LOC108648080, LOC108648117, LOC108648152, LOC108648796, LOC108648843, LOC116406441, LOC116406490, LOC116406491, LOC116406594, LOC116406814, LOC116406825, LOC116406827, LOC116407071, LOC116407540,
LOC116407794, LOC116407799, LOC116407800, LOC116407840, LOC116408212, LOC116408260, LOC116408345, LOC116408368, LOC116408369, LOC116408374, LOC116408386, LOC116408399, LOC116408612, LOC116408628, LOC116408629, LOC116408932, LOC116408933, LOC116409529, LOC116409530, LOC116409574, LOC116409595, LOC116409604, LOC116409605, LOC116409607, LOC116409613,
LOC116409615, LOC116409616, LOC116409620, LOC116409621, LOC116409629, LOC116409630, LOC116409655, LOC116410825, LOC116410866, LOC116411052, LOC116411574, LOC116411580, LOC116411746, LOC116411747, LOC116411748, LOC116411749, LOC116412148, LOC116412152, LOC116412154, LOC116412173, LOC116412178, LOC116412180, LOC116412264, LOC116412266, LOC116412268,
LOC116412269, LOC116412372, LOC116412382, LOC116412383, LOC116412385, lpar1, lpar4, lpar5, lpar6, ltb4r2, mc1r, mc3r, mc4r, mc5r, mlnr, nmur1, nmur2, npbwr2, npffr1, npsr1, npy1r, npy2r, npy2rl, npy4r, npy5r,
ntsr1, ntsr2, opn1lw, opn1sw, opn1sw2, opn3, opn4, opn4b, opn5, opn6a, opn6b, opn7b, opn8, opnpl [provisonal], opnpp, opnpt, oprd1, oprk1, oprl1, oprm1, or10bk1, or10bk1b, or10bk1c, or10bk2, or10bk3,
or10bl1, or10bl2, or10bm1, or10bm2, or10bn1, or10bn2, or10bo1, or10bp1, or10bp1b, or10bq1, or10br1, or10g2, or11am1, or11am1b, or11am1c, or11am1d, or11am1e, or11am1f, or11am3, or11am3c, or11am4, or11an1, or11an10, or11an11, or11an12,
or11an13, or11an13b, or11an13c, or11an13d, or11an13e, or11an13f, or11an13g, or11an13h, or11an14, or11an15, or11an16, or11an16b, or11an17, or11an17b, or11an18, or11an19, or11an2, or11an20, or11an3, or11an4, or11an5, or11an6, or11an7, or11an8, or11an9,
or11an9b, or11an9d, or11h4, or11l1, or12d3, or12n1, or12n1b, or12n1c, or13ap1, or13aq1b, or13aq1c, or13aq1d, or13aq1e, or13aq1f, or13aq1g, or13aq1h, or13aq1i, or13aq2, or13ar1, or13ar1b, or13ar1c, or13ar2, or13ar3, or13ar4, or13ar5,
or13as1, or13au1, or13au1b, or13au1c, or13au1d, or13au2, or13au3, or13c2, or13c5, or14ap1, or15a1, or15a1b, or15a1c, or15a1d, or15a1e, or15a1f, or15a1g, or15a1h, or15a1i, or15a1j, or15a1k, or15a1l, or15a1m, or15a2, or15a4,
or15a5, or15b1, or15c1, or15d1, or15e1, or15e1a, or15e1aa, or15e1ab, or15e1ac, or15e1ad, or15e1ae, or15e1af, or15e1ag, or15e1ah, or15e1ai, or15e1aj, or15e1ak, or15e1b, or15e1c, or15e1d, or15e1e, or15e1f, or15e1g, or15e1h, or15e1i,
or15e1j, or15e1k, or15e1l, or15e1m, or15e1n, or15e1o, or15e1p, or15e1q, or15e1r, or15e1s, or15e1t, or15e1u, or15e1v, or15e1w, or15e1x, or15e1y, or15e1z, or15e4, or15e5, or15f1, or15f1b, or15f1c, or15f1d, or15f2, or15g1,
or15h1, or15h1c, or15h1d, or15h1e, or15h1g, or15h1h, or15h1i, or15h1j, or15h1k, or15h1l, or15h2, or15h3, or15h4, or15i1, or16a1, or16a2, or16a3, or16a4, or16a5, or16b1, or16b1b, or16b1c, or16b1d, or16b1e, or16b1f,
or16b1g, or16b1h, or16b1i, or16b1j, or16b1k, or16b1l, or16b2, or16b2.2, or16b2b, or16b2c, or16b2d, or16b3, or16c1, or16d1, or16d1b, or16d2, or16d3, or16d4, or16d4b, or16d5, or16d6, or16d7, or16e1, or16f1, or16g1,
or16h1, or16h2b, or16h2c, or16i1, or16j1, or16j1b, or16k1, or16k1b, or16l1, or16m1, or16m1b, or16n1, or16o1, or16p1, or16q1, or16q2, or16r1, or16s1, or16t1, or16u1, or1ax1, or1ax2, or1ax2b, or1s1, or2bd1,
or2t2, or2t27, or2t4, or30a1b, or30a1c, or30a1d, or30a1e, or30a1f, or30a1g, or30a1h, or30a2, or30a3, or30a4, or30a4b, or30c1, or30e1, or30f1, or30f1b, or30g1, or31a3, or4bu1, or4e2, or51an1, or51ao2, or52ak1,
or52ak1a, or52ak1b, or52ak1c, or52ak1d, or52al1, or52d1, or52k1, or52l1l, or52m1, or52p1l, or55f1, or55f1b, or55f1c, or55f1d, or55f2, or55f3, or55f3b, or55g1, or55g2, or55h1, or56c1, or5ap2, or5ar10, or5ar11, or5ar11b,
or5ar12, or5ar13, or5ar15, or5ar16, or5ar16b, or5ar17, or5ar17b, or5ar18, or5ar19, or5ar20, or5ar21, or5ar21b, or5ar25, or5ar26, or5ar27, or5ar27b, or5ar28, or5ar28b, or5ar29, or5ar30, or5ar31, or5ar32, or5ar33, or5ar34, or5ar35,
or5ar35b, or5ar35c, or5ar35d, or5ar36, or5ar37, or5ar38, or5ar39, or5ar4, or5ar40, or5ar41, or5ar42, or5ar43, or5ar44, or5ar45, or5ar46, or5ar47, or5ar48, or5ar49, or5ar4b, or5ar4c, or5ar4d, or5ar4e, or5ar5, or5ar50, or5ar51,
or5ar52, or5ar54, or5ar55, or5ar6, or5ar7, or5ar8, or5ar9, or5as1, or5au1, or5b12, or5dd1, or5dd1c, or5dd1d, or5dd2, or5dd2b, or5dd3, or5de1, or5dj1, or5dj1b, or5dj1c, or5dj1d, or5dk1, or5dl1, or5dm1, or5dn1,
or5dn1b, or5do10, or5do10b, or5do10c, or5do2, or5do3, or5do4, or5do4b, or5do4c, or5do4d, or5do4e, or5do4f, or5do5, or5do5b, or5do5c, or5do5d, or5do5e, or5do5f, or5do6, or5do6b, or5do7, or5do7b, or5do8, or5do8b, or5do8c,
or5do8d, or5do9, or5dp1, or5dr1, or5ds1, or5dt1, or5du1, or5dv1, or5f1l1, or5f1l1.2, or5f1l1.3, or5f1l2, or5i1, or5l1, or5m8, or64h1, or64h2, or64h3, or64i1b, or64i1c, or64i2, or64i3, or64i4, or64j1, or64j1b,
or64l1, or65a1, or65a1b, or65a2, or65a4, or65b3, or65b6, or65b7, or6ag1, or6ai1, or6aj1, or6ak1, or6al1, or6am1, or6b31, or6b32, or6c3, or6c70, or6n2, or6t1, or7c1, or8a1, or8bo1, or8g1, or8u9,
oxtr, p2ry1, p2ry11, p2ry12, p2ry13, p2ry14, p2ry2, p2ry4, p2ry6, prlhr, prokr1, prokr1l, ptafr, ptgdr, ptger1, ptger2, ptger3, ptger4, ptgfr, ptgir, pth1r, pth2r, rgr, rho, rrh,
rxfp1, rxfp2, rxfp3, rxfp4, s1pr1, s1pr2, sctr, sspo, sstr1, sstr2, sstr4, sstr5, sucnr1, t2r10, t2r13, t2r14, t2r15, t2r17, t2r19, t2r2, t2r20, t2r21, t2r22, t2r23, t2r24,
t2r25, t2r26, t2r3, t2r30, t2r34, t2r35, t2r36, t2r37, t2r38, t2r4, t2r41, t2r42, t2r43, t2r46, t2r47, t2r48, t2r49, t2r5, t2r50, t2r52, t2r53, t2r6, t2r8, t2r9, taar1,
taar3, tacr1, tacr3, tas2r13, tas2r39, tas2r4, tas2r43, tas2r45, tas2r7, tas2r8, tbxa2r, tmtopn2, tmtopnb, tmtops, trhr, trhr2, trhr3, tshr, uts2r, uts2rl, uts2rl2, uts2rl3, v2ra1, vipr1, vipr2,
vmn2r26 (provisional), XB5765047, XB5844514, XB5876791, XB5879808, XB5900534, XB5946328, XB982628, XB994602, XB996286, xcr1, zng1a

Genes annotated directly: enables, IEA; IBA (435):
ackr3, ackr5, adgrb1, adgrb3, adgrd1, adgrd2, adgre5, adgrf1, adgrf3, adgrf4, adgrg1, adgrg2, adgrg4, adgrl1, adgrl2, adgrl3, adgrl4, adgrv1, c3ar1, c5ar1, casr, cmklr1, cmklr2, cnr1, drd1,
drd1c, drd2, drd4, drd5, f2rl1, f2rl2, f2rl3, ffar2, ffar3, ffar4, galr1, galr2, galr3, gper1, gpr101, gpr119, gpr12, gpr135, gpr141, gpr146, gpr150, gpr151, gpr151b, gpr157, gpr17,
gpr174, gpr176, gpr18, gpr183, gpr183.2, gpr19, gpr20, gpr22, gpr22l, gpr26, gpr27, gpr35, gpr45, gpr50, gpr61, gpr63, gpr78, gpr85, gprc6a, hcrtr2, hrh3, hrh4.b2, hrh4.g2, htr1a, htr1b,
htr1d, htr4, htr5a, LOC100485069, LOC100485385, LOC100485533, LOC100485683, LOC100485723, LOC100485985, LOC100486128, LOC100486273, LOC100486303, LOC100486419, LOC100486441, LOC100486691, LOC100486896, LOC100487264, LOC100487329, LOC100487510, LOC100487968, LOC100488739, LOC100488863, LOC100488963, LOC100489075, LOC100489151,
LOC100489380, LOC100490141, LOC100490165, LOC100490214, LOC100490312, LOC100490372, LOC100490381, LOC100490485, LOC100490505, LOC100490558, LOC100490589, LOC100490654, LOC100490677, LOC100490735, LOC100490822, LOC100490840, LOC100490900, LOC100490903, LOC100490995, LOC100491053, LOC100491180, LOC100491223, LOC100491331, LOC100491339, LOC100491388,
LOC100491410, LOC100491497, LOC100491664, LOC100491698, LOC100491800, LOC100491854, LOC100491973, LOC100492004, LOC100492031, LOC100492137, LOC100492191, LOC100492199, LOC100492282, LOC100492345, LOC100492347, LOC100492511, LOC100492627, LOC100492682, LOC100492689, LOC100492853, LOC100492860, LOC100492943, LOC100492970, LOC100493016, LOC100493023,
LOC100493136, LOC100493185, LOC100493230, LOC100493298, LOC100493554, LOC100493683, LOC100493717, LOC100493960, LOC100494017, LOC100494197, LOC100494298, LOC100494332, LOC100494461, LOC100494498, LOC100494622, LOC100494629, LOC100494776, LOC100494787, LOC100494946, LOC100495230, LOC100495545, LOC100495591, LOC100496182, LOC100496226, LOC100496339,
LOC100496494, LOC100496586, LOC100496628, LOC100496648, LOC100496693, LOC100496754, LOC100496766, LOC100496805, LOC100496848, LOC100496914, LOC100496966, LOC100497006, LOC100497126, LOC100497166, LOC100497489, LOC100497643, LOC100497670, LOC100497717, LOC100497794, LOC100498105, LOC100498262, LOC100498296, LOC100498398, LOC100498417, LOC100498444,
LOC100498582, LOC101730220, LOC101730405, LOC101730463, LOC101730483, LOC101730641, LOC101730871, LOC101731041, LOC101731100, LOC101731462, LOC101731730, LOC101731846, LOC101731906, LOC101732030, LOC101732289, LOC101732366, LOC101732403, LOC101732687, LOC101732942, LOC101732946, LOC101732960, LOC101732966, LOC101733014, LOC101733212, LOC101733418,
LOC101733546, LOC101733686, LOC101733694, LOC101733703, LOC101733742, LOC101733755, LOC101733830, LOC101733957, LOC101734131, LOC101734133, LOC101734388, LOC101734657, LOC101734669, LOC101735142, LOC105945164, LOC105945181, LOC105945307, LOC105945311, LOC105945551, LOC105945576, LOC105945589, LOC105945898, LOC105946285, LOC105946363, LOC105946381,
LOC105946390, LOC105946392, LOC105946398, LOC105946401, LOC105946409, LOC105946411, LOC105946413, LOC105946414, LOC105946420, LOC105946480, LOC105946953, LOC105946955, LOC105946956, LOC105946957, LOC105946962, LOC105946963, LOC105946966, LOC105946967, LOC105947356, LOC105948101, LOC105948102, LOC105948110, LOC105948111, LOC105948115, LOC105948117,
LOC105948119, LOC105948120, LOC105948123, LOC108644698, LOC108644699, LOC108644702, LOC108644783, LOC108644815, LOC108644839, LOC108645427, LOC108645659, LOC108645667, LOC108645668, LOC108646199, LOC108646252, LOC108646253, LOC108646256, LOC108647711, LOC108648104, LOC108648105, LOC108648106, LOC108648107, LOC108648108, LOC108648264, LOC116406501,
LOC116406798, LOC116406799, LOC116406801, LOC116406817, LOC116406818, LOC116406819, LOC116406821, LOC116406823, LOC116406824, LOC116406826, LOC116406828, LOC116406829, LOC116407925, LOC116407926, LOC116407993, LOC116408072, LOC116408261, LOC116408329, LOC116408331, LOC116408333, LOC116408367, LOC116408370, LOC116408371, LOC116408372, LOC116408373,
LOC116408377, LOC116408378, LOC116408379, LOC116408380, LOC116408381, LOC116408382, LOC116408383, LOC116408384, LOC116408385, LOC116408387, LOC116408388, LOC116408397, LOC116408398, LOC116408400, LOC116408401, LOC116408402, LOC116408597, LOC116408620, LOC116408621, LOC116408622, LOC116408623, LOC116408624, LOC116408625, LOC116408626, LOC116409573,
LOC116409575, LOC116409576, LOC116409577, LOC116409579, LOC116409580, LOC116409581, LOC116409582, LOC116409583, LOC116410323, LOC116410510, LOC116410967, LOC116411002, LOC116411008, LOC116411009, LOC116411010, LOC116411011, LOC116411012, LOC116411013, LOC116411014, LOC116411015, LOC116411016, LOC116411017, LOC116411018, LOC116411019, LOC116411020,
LOC116411021, LOC116411023, LOC116411026, LOC116411028, LOC116411029, LOC116411030, LOC116411031, LOC116411032, LOC116411033, LOC116411034, LOC116411035, LOC116411038, LOC116411039, LOC116411040, LOC116411041, LOC116411042, LOC116411054, LOC116411093, LOC116411561, LOC116411610, LOC116411706, LOC116411741, LOC116411742, LOC116411743, LOC116412271,
LOC116412369, LOC116412370, LOC116412371, LOC116412373, LOC116412386, LOC116412387, LOC116412424, lpar2, lpar3, lpar4l, ltb4r, mas1, mas1l, mc2r, mchr1, mchr1.2, mchr2, mtnr1a, mtnr1al, npbwr1, npffr2, p2ry10, p2ry8, qrfpr, qrfprl2,
s1pr3, s1pr4, s1pr5, sstr3, tas1r1, v2ra26, vn2r1, XB5962511, XB991396, xv2r1

Genes annotated directly: enables, IBA (13):
hcar2, gpr39, LOC116408821, hcar1, LOC100490939, tpra1, wipf3, LOC100497076, prtg, LOC100492198, LOC100493626, LOC101735190, tmem116

Shown not to apply (2):
- lgr4 (leucine-rich repeat containing G protein-coupled receptor 4): enables, ISS
- lgr5 (leucine-rich repeat containing G protein-coupled receptor 5): enables, ISS

Further genes annotated to more specific terms (21):
- LOC100497987
- LOC100144286
- or31a1d (olfactory receptor family 31 subfamily A member 1D)
- or31a4 (olfactory receptor family 31 subfamily A member 4)
- vn1r1 (vomeronasal 1 receptor 1)
- or31a1c (olfactory receptor family 31 subfamily A member 1C)
- XB1010847 [provisional]
- kctd16 (potassium channel tetramerization domain containing 16)
- LOC100486283 (vomeronasal type-1 receptor A14)
- kctd12 (potassium channel tetramerization domain containing 12)
- or31a1 (olfactory receptor family 31 subfamily A member 1)
- LOC116412276
- calhm4 (calcium homeostasis modulator family member 4)
- LOC101733670
- or31a1b (olfactory receptor family 31 subfamily A member 1B)
- opn7a (opsin 7 alpha)
- rorb (RAR related orphan receptor B)
- XB5843935 (provisional ortholog of potassium channel tetramerization domain containing 12)
- kctd8 (potassium channel tetramerization domain containing 8)
- LOC100489056
- or31a2 (olfactory receptor family 31 subfamily A member 2)
